Organism: Sus scrofa
Source: Gene Ontology annotations
Aspect: cellular component
Evidence codes: IBA biological aspect of ancestor; IEA electronic annotation; ISS sequence or structural similarity

Genes annotated directly (7):
- APOA1 (apolipoprotein A1): part of, IBA
- APOA4 (apolipoprotein A4): part of, IBA
- APOB (apolipoprotein B): part of, IBA; IEA
- APOC2 (apolipoprotein C2): part of, IBA; IEA
- APOE (apolipoprotein E): part of, IBA; IEA; ISS
- APOM (apolipoprotein M): part of, IBA; IEA
- SELENOS (selenoprotein S): part of, IEA

GO term: low-density lipoprotein particle
A lipoprotein particle, rich in cholesterol esters and low in triglycerides that is typically composed of APOB100 and APOE and has a density of 1.02-1.06 g/ml and a diameter of between 20-25 nm. LDL particles are formed from VLDL particles (via IDL) by the loss of triglyceride and gain of cholesterol ester. They transport endogenous cholesterol (and to some extent triglycerides) from peripheral tissues back to the liver.
Identifier: GO:0034362
Synonyms: LDL complex; LDL particle; low-density lipoprotein complex
Parent terms: is a plasma lipoprotein particle
